BL3918 (PPP1CA)
Homo sapiens, Harmonizome dataset NURSA Protein Complexes

Set type: protein complex
Association: protein-protein complex associations by identification of protein in complex recovered using IP-MS
Measurement: protein complex by immuno-precipitation followed by mass spectrometry

Genes (92):
- ACTG1 (actin gamma 1)
- ACTG2 (actin gamma 2, smooth muscle)
- ARAP2 (ArfGAP with RhoGAP domain, ankyrin repeat and PH domain 2)
- BLM (BLM RecQ like helicase)
- CDC5L (cell division cycle 5 like)
- CFAP97 (cilia and flagella associated protein 97)
- CLTC (clathrin heavy chain)
- DCD (dermcidin)
- DDX17 (DEAD-box helicase 17)
- DDX5 (DEAD-box helicase 5)
- DNAAF10 (dynein axonemal assembly factor 10)
- DSG1 (desmoglein 1)
- DSP (desmoplakin)
- DYNC1H1 (dynein cytoplasmic 1 heavy chain 1)
- EEF1A1 (eukaryotic translation elongation factor 1 alpha 1)
- EEF1A2 (eukaryotic translation elongation factor 1 alpha 2)
- EEF1G (eukaryotic translation elongation factor 1 gamma)
- EIF4A1 (eukaryotic translation initiation factor 4A1)
- EIF4A2 (eukaryotic translation initiation factor 4A2)
- EPM2A (EPM2A glucan phosphatase, laforin)
- EPRS1 (glutamyl-prolyl-tRNA synthetase 1)
- EXOSC6 (exosome component 6)
- GBE1 (1,4-alpha-glucan branching enzyme 1)
- GCH1 (GTP cyclohydrolase 1)
- GHR (growth hormone receptor)
- HNRNPU (heterogeneous nuclear ribonucleoprotein U)
- HSP90AB1 (heat shock protein 90 alpha family class B member 1)
- HSPA1B (heat shock protein family A (Hsp70) member 1B)
- HSPA2 (heat shock protein family A (Hsp70) member 2)
- HSPA5 (heat shock protein family A (Hsp70) member 5)
- HSPA6 (heat shock protein family A (Hsp70) member 6)
- HSPA8 (heat shock protein family A (Hsp70) member 8)
- HSPB1 (heat shock protein family B (small) member 1)
- IGSF22 (immunoglobulin superfamily member 22)
- KLHL20 (kelch like family member 20)
- LIX1L (limb and CNS expressed 1 like)
- LMNA (lamin A/C)
- MAD1L1 (mitotic arrest deficient 1 like 1)
- MAP3K1 (mitogen-activated protein kinase kinase kinase 1)
- MAP4K4 (mitogen-activated protein kinase kinase kinase kinase 4)
- MIOS (meiosis regulator for oocyte development)
- MKI67 (marker of proliferation Ki-67)
- MYL6B (myosin light chain 6B)
- NAT10 (N-acetyltransferase 10)
- NDRG1 (N-myc downstream regulated 1)
- NUCLEOLIN (nucleolin multifunctional protein)
- NUMA1 (nuclear mitotic apparatus protein 1)
- PCBP1 (poly(rC) binding protein 1)
- PCBP2 (poly(rC) binding protein 2)
- PCMT1 (protein-L-isoaspartate (D-aspartate) O-methyltransferase)
- PCMTD1 (protein-L-isoaspartate (D-aspartate) O-methyltransferase domain containing 1)
- PIH1D1 (PIH1 domain containing 1)
- PPP1CA (protein phosphatase 1 catalytic subunit alpha)
- PPP1CB (protein phosphatase 1 catalytic subunit beta)
- PPP1R2 (protein phosphatase 1 regulatory inhibitor subunit 2)
- PPP1R8 (protein phosphatase 1 regulatory subunit 8)
- PTBP1 (polypyrimidine tract binding protein 1)
- RAB38 (RAB38, member RAS oncogene family)
- RARS1 (arginyl-tRNA synthetase 1)
- RBBP7 (RB binding protein 7, chromatin remodeling factor)
- RFC2 (replication factor C subunit 2)
- RIF1 (replication timing regulatory factor 1)
- RMI1 (RecQ mediated genome instability 1)
- RPL11 (ribosomal protein L11)
- RPL12 (ribosomal protein L12)
- RPL30 (ribosomal protein L30)
- RPLP0 (ribosomal protein lateral stalk subunit P0)
- RPLP2 (ribosomal protein lateral stalk subunit P2)
- RPS14 (ribosomal protein S14)
- RPS18 (ribosomal protein S18)
- RPS19 (ribosomal protein S19)
- SCAF1 (SR-related CTD associated factor 1)
- TARDBP (TAR DNA binding protein)
- TBR1 (T-box brain transcription factor 1)
- TFG (trafficking from ER to golgi regulator)
- TOP2A (DNA topoisomerase II alpha)
- TOP2B (DNA topoisomerase II beta)
- TOP3A (DNA topoisomerase III alpha)
- TOP3B (DNA topoisomerase III beta)
- TPR (translocated promoter region, nuclear basket protein)
- TRIP13 (thyroid hormone receptor interactor 13)
- TUBA1C (tubulin alpha 1c)
- TUBA3E (tubulin alpha 3e)
- TUBB (tubulin beta class I)
- TUBB2A (tubulin beta 2A class IIa)
- TUBB4B (tubulin beta 4B class IVb)
- TUBB6 (tubulin beta 6 class V)
- UBA52 (ubiquitin A-52 residue ribosomal protein fusion product 1)
- UBQLN1 (ubiquilin 1)
- UBQLN4 (ubiquilin 4)
- URI1 (URI1 prefoldin like chaperone)
- VIM (vimentin)
